QC6352
Homo sapiens, Probes & Drugs

Targets (6):
- KDM6B (lysine demethylase 6B): biochemical pActivity 5.26
- KDM4B (lysine demethylase 4B): biochemical pActivity 7.36
- KDM4D (lysine demethylase 4D): biochemical pActivity 7.22
- KDM5B (lysine demethylase 5B): biochemical pActivity 6.12
- KDM4C (lysine demethylase 4C): inhibitor; biochemical pActivity 7.46; cellular pActivity 8.89
- KDM4A (lysine demethylase 4A): biochemical pActivity 7.22
